# KMT2B

Organism: Homo sapiens
Source: miEAA, miRTarBase mature

microRNAs (47):
- hsa-miR-4316
- hsa-miR-6734-5p
- hsa-miR-4647
- hsa-miR-3184-5p
- hsa-miR-5194
- hsa-miR-526b-3p
- hsa-miR-4440
- hsa-miR-1294
- hsa-miR-20a-5p
- hsa-miR-519c-3p
- hsa-miR-6738-5p
- hsa-miR-519d-3p
- hsa-miR-20b-5p
- hsa-miR-3619-5p
- hsa-miR-7515
- hsa-miR-93-5p
- hsa-miR-3154
- hsa-miR-153-3p
- hsa-miR-761
- hsa-miR-6789-5p
- hsa-miR-6851-5p
- hsa-miR-6813-5p
- hsa-miR-106a-5p
- hsa-miR-1224-3p
- hsa-miR-6165
- hsa-miR-7704
- hsa-miR-519b-3p
- hsa-miR-423-5p
- hsa-miR-4662b
- hsa-miR-1914-3p
- hsa-miR-885-3p
- hsa-miR-4426
- hsa-miR-548t-5p
- hsa-miR-6782-3p
- hsa-miR-6743-5p
- hsa-miR-17-5p
- hsa-miR-4688
- hsa-miR-106b-5p
- hsa-miR-214-3p
- hsa-miR-519a-3p
- hsa-miR-3689d
- hsa-miR-6085
- hsa-miR-5692a
- hsa-miR-548az-5p
- hsa-miR-31-5p
- hsa-miR-302a-5p
- hsa-miR-4722-5p
